Organism: Drosophila melanogaster
Source: FlyEnrichr library GO Biological Process 2018
Set type: genes annotated to a Gene Ontology biological process

Genes (20):
Asx, Cks30A, Ctf4, CycA, CycB, CycB3, E(z), larp, luna, Pc, ph-d, ph-p, Psc, Pu, SAK, Sas-4, shi, Sumo, toc, Trl

Gene set: cell cycle comprising mitosis without cytokinesis (GO:0033301)
